Organism: Homo sapiens
Source: Enrichr library GO Biological Process 2026
Set type: genes annotated to a Gene Ontology biological process
Resource: http://www.geneontology.org/

Genes (9):
- PNP (purine nucleoside phosphorylase)
- SIRT6 (sirtuin 6)
- HMGCL (3-hydroxy-3-methylglutaryl-CoA lyase)
- ACSS3 (acyl-CoA synthetase short chain family member 3)
- HMGCS2 (3-hydroxy-3-methylglutaryl-CoA synthase 2)
- PRPS1 (phosphoribosyl pyrophosphate synthetase 1)
- AACS (acetoacetyl-CoA synthetase)
- HMGCLL1 (3-hydroxy-3-methylglutaryl-CoA lyase like 1)
- KDM3A (lysine demethylase 3A)

Set: Small Molecule Biosynthetic Process (GO:0044283)
